Organism: Homo sapiens
Source: PTMsigDB
Category: kinase substrate sites curated by PhosphoSitePlus

Substrates and sites (73):
- LATS2 (large tumor suppressor kinase 2): S83; S380
- TP73 (tumor protein p73): S235
- BCL2L11 (BCL2 like 11): S98; S93; S94
- WDR62 (WD repeat domain 62): S49; T50; S33; S32
- LDHB (lactate dehydrogenase B): S162
- GSK3B (glycogen synthase kinase 3 beta): S9
- YY1 (YY1 transcription factor): S365
- DLGAP5 (DLG associated protein 5): S627; S725; S830; S757
- TPX2 (TPX2 microtubule nucleation factor): S121; S125
- CENPA (centromere protein A): S7
- MCM2 (minichromosome maintenance complex component 2): S220
- NEDD1 (NEDD1 gamma-tubulin ring complex targeting factor): S405
- TIFA (TRAF interacting protein with forkhead associated domain): T9
- SPAG5 (sperm associated antigen 5): S115
- YAP1 (Yes1 associated transcriptional regulator): S397
- LIMK1 (LIM domain kinase 1): T508; S307
- P68431: S10
- PHB2 (prohibitin 2): S39
- RBBP8 (RB binding protein 8, endonuclease): S593; S327
- SDCBP (syndecan binding protein): T200; S131
- PARD3 (par-3 family cell polarity regulator): S962
- RASSF1 (Ras association domain family member 1): S203; T202
- CRMP1 (collapsin response mediator protein 1): T101; T102
- NUMA1 (nuclear mitotic apparatus protein 1): S1887; T1811; S2047; S1883; T2084; T1812; S1969; T1804; S2087; S1991
- ARHGEF2 (Rho/Rac guanine nucleotide exchange factor 2): S886
- FAF1 (Fas associated factor 1): S291; S289
- ALDH1A1 (aldehyde dehydrogenase 1 family member A1): T493; T442; T267
- NEDD9 (neural precursor cell expressed, developmentally down-regulated 9): S296
- TP53 (tumor protein p53): S106; S215; S315
- FADD (Fas associated via death domain): S203
- MCRS1 (microspherule protein 1): S36; S35
- NPM1 (nucleophosmin 1): S125
- POU6F1 (POU class 6 homeobox 1): S197
- VHL (von Hippel-Lindau tumor suppressor): S72
- GMNN (geminin DNA replication inhibitor): T25
- SOX8 (SRY-box transcription factor 8): S327
- PAX8 (paired box 8): S209; T277
- NFKBIA (NFKB inhibitor alpha): S63; S262; S32
- HNRNPK (heterogeneous nuclear ribonucleoprotein K): S379
- AURKAIP1 (aurora kinase A interacting protein 1): S70
- SECISBP2L (SECIS binding protein 2 like): T573
- PLK1 (polo like kinase 1): T210
- MBD3 (methyl-CpG binding domain protein 3): S85; S24
- SIRT1 (sirtuin 1): T344
- WWC1 (WW and C2 domain containing 1): S539
- SKI (SKI proto-oncogene): S383; S326
- FANCA (FA complementation group A): S165
- PIN1 (peptidylprolyl cis/trans isomerase, NIMA-interacting 1): S16
- CDC25B (cell division cycle 25B): S353
- MAP9 (microtubule associated protein 9): S625; S305
- PHLDA1 (pleckstrin homology like domain family A member 1): S95
- HAUS8 (HAUS augmin like complex subunit 8): S20; S19
- KCTD12 (potassium channel tetramerization domain containing 12): S243; S200
- MYBBP1A (MYB binding protein 1a): S1303
- LIMK2 (LIM domain kinase 2): T494; T505; S283
- SPIN1 (spindlin 1): S124; S109
- MAPRE3 (microtubule associated protein RP/EB family member 3): S176
- CPAP (centrosome assembly and centriole elongation protein): S467
- AR (androgen receptor): T282; S293
- PSEN2 (presenilin 2): S19
- PKD2 (polycystin 2, transient receptor potential cation channel): S829
- RALA (RAS like proto-oncogene A): S194
- ARPC1B (actin related protein 2/3 complex subunit 1B): T21
- BRCA1 (BRCA1 DNA repair associated): S308
- RUNX3 (RUNX family transcription factor 3): T14; T173
- NUSAP1 (nucleolar and spindle associated protein 1): S240
- TACC3 (transforming acidic coiled-coil containing protein 3): S558
- AURKA (aurora kinase A): S67; T287; Y148; S266; S278; S226; T16; S10; S41; S98; S342; S104; S83; S391; T288
- DCTN1 (dynactin subunit 1): S19
- KIF4A (kinesin family member 4A): T799
- NDC80 (NDC80 kinetochore complex component): S44; S55; S69
- CETN2 (centrin 2): S170
- ESR1 (estrogen receptor 1): S167; S305

Kinase: AurA/AURKA
